Organism: Homo sapiens
Source: Harmonizome dataset PID Pathways
Set type: pathway
Association: protein-pathway associations from curated pathways
Measurement: association by literature curation

Genes (38):
- BCAR1 (BCAR1 scaffold protein, Cas family member)
- CREB1 (cAMP responsive element binding protein 1)
- CRK (CRK proto-oncogene, adaptor protein)
- DOK1 (docking protein 1)
- DOK4 (docking protein 4)
- DOK5 (docking protein 5)
- DOK6 (docking protein 6)
- FRS2 (fibroblast growth factor receptor substrate 2)
- GAB1 (GRB2 associated binding protein 1)
- GDNF (glial cell derived neurotrophic factor)
- GFRA1 (GDNF family receptor alpha 1)
- GRB10 (growth factor receptor bound protein 10)
- GRB2 (growth factor receptor bound protein 2)
- GRB7 (growth factor receptor bound protein 7)
- HRAS (HRas proto-oncogene, GTPase)
- IRS1 (insulin receptor substrate 1)
- IRS2 (insulin receptor substrate 2)
- JUN (Jun proto-oncogene, AP-1 transcription factor subunit)
- MAPK1 (mitogen-activated protein kinase 1)
- MAPK3 (mitogen-activated protein kinase 3)
- MAPK8 (mitogen-activated protein kinase 8)
- NCK1 (NCK adaptor protein 1)
- PDLIM7 (PDZ and LIM domain 7)
- PIK3CA (phosphatidylinositol-4,5-bisphosphate 3-kinase catalytic subunit alpha)
- PIK3R1 (phosphoinositide-3-kinase regulatory subunit 1)
- PRKACA (protein kinase cAMP-activated catalytic subunit alpha)
- PRKCA (protein kinase C alpha)
- PTPN11 (protein tyrosine phosphatase non-receptor type 11)
- PXN (paxillin)
- RAC1 (Rac family small GTPase 1)
- RAP1A (RAP1A, member of RAS oncogene family)
- RASA1 (RAS p21 protein activator 1)
- RET (ret proto-oncogene)
- RHOA (ras homolog family member A)
- SHANK3 (SH3 and multiple ankyrin repeat domains 3)
- SHC1 (SHC adaptor protein 1)
- SOS1 (SOS Ras/Rac guanine nucleotide exchange factor 1)
- SRC (SRC proto-oncogene, non-receptor tyrosine kinase)

Gene set: Signaling events regulated by Ret tyrosine kinase
Link: http://public.ndexbio.org/#/network/e4431190-6195-11e5-8ac5-06603eb7f303
